# Slc7a1

Organism: Mus musculus
Source: miEAA, NPInter mature

microRNAs (3):
mmu-miR-1894-3p, mmu-miR-1896, mmu-miR-770-3p
